Organism: Rattus norvegicus
Source: Gene Ontology annotations
Aspect: biological process
Evidence codes: IBA biological aspect of ancestor; IDA direct assay; IEA electronic annotation; IMP mutant phenotype; ISO sequence orthology; ISS sequence or structural similarity

Genes annotated directly (30):
- Trim46 (tripartite motif-containing 46): acts upstream of or within, ISO | involved in, IBA
- Mark2 (microtubule affinity regulating kinase 2): involved in, IDA PMID:14741102; IEA
- Pafah1b1 (platelet-activating factor acetylhydrolase 1b, regulatory subunit 1): acts upstream of or within, ISO | involved in, IMP PMID:16144905; IBA; IEA; ISO
- Sh3rf1 (SH3 domain containing ring finger 1): involved in, ISS; IBA; ISO
- Mdga1 (MAM domain containing glycosylphosphatidylinositol anchor 1): acts upstream of or within, ISO | involved in, ISS; ISO
- Pax6 (paired box 6): acts upstream of or within, ISO | involved in, IMP PMID:12534968; IEA; ISO
- Tubb2b (tubulin, beta 2B class IIb): involved in, IMP PMID:19465910; IBA; ISO
- Cpe (carboxypeptidase E): involved in, IMP PMID:29982499
- Cck (cholecystokinin): acts upstream of or within, ISO | involved in, ISS PMID:15152034
- Ddit4 (DNA-damage-inducible transcript 4): involved in, IMP PMID:21368030
- Gpm6a (glycoprotein m6a): involved in, ISS; IEA; ISO
- Dcdc2a (doublecortin domain containing 2a): acts upstream of or within, ISO | involved in, IMP PMID:16278297; IMP PMID:18313856; IBA
- Mark1 (microtubule affinity regulating kinase 1): involved in, IDA PMID:14741102; IEA
- Cxcr4 (C-X-C motif chemokine receptor 4): acts upstream of or within, ISO | involved in, IDA PMID:12401342; IMP PMID:15048928
- Astn1 (astrotactin 1): acts upstream of or within, ISO | involved in, IEA; IBA
- Ntrk3 (neurotrophic receptor tyrosine kinase 3): involved in, IMP PMID:12075995
- Dnaaf4 (dynein axonemal assembly factor 4): involved in, IMP PMID:16989952
- Hsp90aa1 (heat shock protein 90 alpha family class A member 1): involved in, IMP PMID:15302889
- Cdk5r1 (cyclin-dependent kinase 5 regulatory subunit 1): acts upstream of or within, ISO | involved in, ISS; ISO
- Disc1 (DISC1 scaffold protein): acts upstream of or within, ISO | involved in, IBA; IEA; ISO
- Nav1: acts upstream of or within, ISO | involved in, IBA
- Dcc (DCC netrin 1 receptor): acts upstream of or within, ISO | involved in, IBA
- Dcx (doublecortin): acts upstream of or within, ISO | involved in, IMP PMID:14625554; IEA; ISO
- Kiaa0319 (KIAA0319 homolog): involved in, IBA; ISO
- Reln (reelin): acts upstream of or within, ISO | involved in, IMP PMID:12670697; IEA; ISS; IBA
- Fgf13 (fibroblast growth factor 13): acts upstream of or within, ISO | involved in, ISS; ISO
- Gata2 (GATA binding protein 2): involved in, IMP PMID:21430145
- Met (MET proto-oncogene, receptor tyrosine kinase): involved in, IDA PMID:12106690; IMP PMID:12106690
- Cxcl12 (C-X-C motif chemokine ligand 12): involved in, IDA PMID:12401342
- Dab1 (DAB adaptor protein 1): acts upstream of or within, ISO | involved in, IDA PMID:12882964; IBA; ISO

Genes annotated directly: acts upstream of or within, ISO (87):
- Abi2 (abl-interactor 2)
- Alkbh1 (alkB homolog 1, histone H2A dioxygenase)
- Apbb1 (amyloid beta precursor protein binding family B member 1)
- Apbb2 (amyloid beta precursor protein binding family B member 2)
- Arx (aristaless related homeobox)
- Ascl1 (achaete-scute family bHLH transcription factor 1)
- Aspm (assembly factor for spindle microtubules)
- Atoh1 (atonal bHLH transcription factor 1)
- Axl (Axl receptor tyrosine kinase)
- Barhl1 (BarH-like homeobox 1)
- Barhl2 (BarH-like homeobox 2)
- Bax (BCL2 associated X, apoptosis regulator)
- Bbs1 (Bardet-Biedl syndrome 1)
- Bbs4 (Bardet-Biedl syndrome 4)
- Cckar (cholecystokinin A receptor)
- Ccr4 (C-C motif chemokine receptor 4)
- Cdk5 (cyclin-dependent kinase 5)
- Cdk5r2 (cyclin-dependent kinase 5 regulatory subunit 2)
- Celsr2 (cadherin, EGF LAG seven-pass G-type receptor 2)
- Chl1 (cell adhesion molecule L1-like)
- Cntn2 (contactin 2)
- Crk (CRK proto-oncogene, adaptor protein)
- Crkl (CRK like proto-oncogene, adaptor protein)
- Ctnnb1 (catenin beta 1)
- Dclk1 (doublecortin-like kinase 1)
- Drgx (dorsal root ganglia homeobox)
- Esr2 (estrogen receptor 2)
- Fbxo41 (F-box protein 41)
- Fbxo45 (F-box protein 45)
- Fezf1 (Fez family zinc finger 1)
- Filip1 (filamin A interacting protein 1)
- Fkrp (fukutin related protein)
- Fyn (FYN proto-oncogene, Src family tyrosine kinase)
- Fzd3 (frizzled class receptor 3)
- Gabrb3 (gamma-aminobutyric acid type A receptor subunit beta 3)
- Gas6 (growth arrest specific 6)
- Gata3 (GATA binding protein 3)
- Gfra3 (GDNF family receptor alpha 3)
- Gja1 (gap junction protein, alpha 1)
- Itga3 (integrin subunit alpha 3)
- Katna1 (katanin catalytic subunit A1)
- Kiaa0319l (KIAA0319 like)
- Kirrel3 (kirre like nephrin family adhesion molecule 3)
- Large1 (LARGE xylosyl- and glucuronyltransferase 1)
- Lmx1b (LIM homeobox transcription factor 1 beta)
- Mapt (microtubule-associated protein tau)
- Matn2 (matrilin 2)
- Mdga2 (MAM domain containing glycosylphosphatidylinositol anchor 2)
- Mnx1
- Mrtfa (myocardin related transcription factor A)
- Mrtfb (myocardin related transcription factor B)
- Myh10 (myosin heavy chain 10)
- Ndel1 (nudE neurodevelopment protein 1-like 1)
- Ndn (necdin, MAGE family member)
- Neurod4 (neuronal differentiation 4)
- Neurog2 (neurogenin 2)
- Nkx2-1 (NK2 homeobox 1)
- Nr2f1 (nuclear receptor subfamily 2, group F, member 1)
- Nr2f2 (nuclear receptor subfamily 2, group F, member 2)
- Nr4a2 (nuclear receptor subfamily 4, group A, member 2)
- Ntn1 (netrin 1)
- Pcm1 (pericentriolar material 1)
- Pcnt (pericentrin)
- Pex13 (peroxisomal biogenesis factor 13)
- Pex2 (peroxisomal biogenesis factor 2)
- Pex5 (peroxisomal biogenesis factor 5)
- Pex7 (peroxisomal biogenesis factor 7)
- Phox2b (paired-like homeobox 2b)
- Pitx2 (paired-like homeodomain 2)
- Prkg1 (protein kinase cGMP-dependent 1)
- Psen1 (presenilin 1)
- Ptk2 (protein tyrosine kinase 2)
- Ptk2b (protein tyrosine kinase 2 beta)
- Robo3 (roundabout guidance receptor 3)
- Satb2 (SATB homeobox 2)
- Sdccag8 (SHH signaling and ciliogenesis regulator SDCCAG8)
- Slc32a1 (solute carrier family 32 member 1)
- Sox1 (SRY-box transcription factor 1)
- Srf (serum response factor)
- Tbx20 (T-box transcription factor 20)
- Tlx3 (T-cell leukemia, homeobox 3)
- Top2b (DNA topoisomerase II beta)
- Twist1 (twist family bHLH transcription factor 1)
- Unk (unk zinc finger)
- Vax1 (ventral anterior homeobox 1)
- Wasf2 (WASP family member 2)
- Ywhae (tyrosine 3-monooxygenase/tryptophan 5-monooxygenase activation protein, epsilon)

Genes annotated directly: involved in, ISS; ISO (6):
Adgrl3, Pomgnt2, Mef2c, Rac1, Ntrk2, Rapgef2

Genes annotated directly: acts upstream of or within, ISO | involved in, IEA (4):
- Fat3 (FAT atypical cadherin 3)
- Celsr1 (cadherin, EGF LAG seven-pass G-type receptor 1)
- Lrp12 (LDL receptor related protein 12)
- Celsr3 (cadherin, EGF LAG seven-pass G-type receptor 3)

Genes annotated directly: involved in, ISO (14):
- Auts2 (activator of transcription and developmental regulator AUTS2)
- Baiap2 (BAR/IMD domain containing adaptor protein 2)
- Col3a1 (collagen type III alpha 1 chain)
- Mapk8 (mitogen-activated protein kinase 8)
- Ndnf (neuron-derived neurotrophic factor)
- Nrp2 (neuropilin 2)
- Sema3a (semaphorin 3A)
- Sema6a (semaphorin 6A)
- Septin14 (septin 14)
- Septin4 (septin 4)
- Spock1 (sparc/osteonectin, cwcv and kazal like domains proteoglycan 1)
- Tnn (tenascin N)
- Tuba1a (tubulin, alpha 1A)
- Tubgcp2 (tubulin gamma complex component 2)

Genes annotated directly: involved in, IBA (4):
Abi1 Neo1 Abi3 Tubb2a

Genes annotated directly: involved in, IEA; ISO (6):
Cep85l, Elp3, Eomes, Nde1, Nrp1, Usp9x

Genes annotated directly: involved in, IEA (24):
- Afdnl1 (afadin, adherens junction formation factor like 1)
- Astn2 (astrotactin 2)
- Fat1 (FAT atypical cadherin 1)
- LOC100911229 (sperm motility kinase-like)
- LOC102551311 (afadin-like)
- LOC120093081 (uncharacterized LOC120093081)
- LOC120093090 (sperm motility kinase 3A-like)
- LOC120100105 (sperm motility kinase 3A-like)
- LOC134478836 (sperm motility kinase 2B-like)
- LOC134482773 (sperm motility kinase 3A-like)
- LOC134482784 (sperm motility kinase 3A-like)
- LOC134482790 (sperm motility kinase 3A-like)
- LOC134482794 (sperm motility kinase 2B-like)
- LOC134485001 (sperm motility kinase 3A-like)
- LOC134485003 (sperm motility kinase 3A-like)
- LOC134485004 (sperm motility kinase 2B-like)
- LOC134485006 (sperm motility kinase 3A-like)
- Mark3 (microtubule affinity regulating kinase 3)
- Mark4 (microtubule affinity regulating kinase 4)
- Smok (sperm motility kinase)
- Smok2a (sperm motility kinase 2A)
- Smok2al1 (sperm motility kinase 2A like 1)
- Smok2al2 (sperm motility kinase 2A like 2)
- Smokl1 (sperm motility kinase like 1)

Shown not to apply (2):
- Fgf13 : involved in, ISO
- Kiaa0319 : acts upstream of or within, ISO

Further genes annotated to more specific terms (15):
- Foxg1 (forkhead box G1)
- Mest (mesoderm specific transcript)
- Zmiz1 (zinc finger, MIZ-type containing 1)
- Vegfa (vascular endothelial growth factor A)
- Drd2 (dopamine receptor D2)
- Lhx1 (LIM homeobox 1)
- Plxna3 (plexin A3)
- Adat3 (adenosine deaminase, tRNA-specific 3)
- Drd1 (dopamine receptor D1)
- Olig3 (oligodendrocyte transcription factor 3)
- Evx1 (even-skipped homeobox 1)
- Lhx6 (LIM homeobox 6)
- Plxna1 (plexin A1)
- Fezf2 (Fez family zinc finger 2)
- Sema3e (semaphorin 3E)

GO term: neuron migration
The characteristic movement of an immature neuron from germinal zones to specific positions where they will reside as they mature.
Identifier: GO:0001764
Synonyms: neuron chemotaxis; neuronal migration
Parent terms: is a cell migration; part of generation of neurons
Child terms with annotated genes: gonadotrophin-releasing hormone neuronal migration to the hypothalamus (7); motor neuron migration (6); radial glia-guided pyramidal neuron migration (5); interneuron migration (8); sensory neuron migration (1)
